Organism: Homo sapiens
Source: Enrichr library Orphanet Augmented 2021
Set type: genes associated with a disease
Resource: http://www.orphadata.org/

Genes (101):
ABHD6, ACO2, AGAP2, AGPAT3, AHRR, AKAP6, ALDH1L2, ARHGEF2, ARHGEF7, ARPP21, ATP2A2, ATP6V1H, C1orf216, C2CD2L, C6orf89, CD99L2, CELF6, CHRNA6, CLCN6, CLEC16A, CNP, COPA, COXFA4L2, CPEB2, CPNE6,
DDN, DENND6B, DIPK1C, DOCK10, EPM2A, FAABTP, FAIM2, FAM161B, FCHSD2, FICD, FSD1L, GAS7, GPNMB, H1-9P, HCFC2, HERPUD1, HIVEP3, IDH3A, IPO13, KCNAB2, KCNH4, KCNQ5, KIAA0930, KIFAP3, LANCL2,
LDLRAD4, LMBRD2, MEF2D, MFSD6, MLLT6, MROH8, NCDN, NCR3LG1, NIM1K, NNT, NSF, NUDCD3, P2RX7, PAFAH1B1, PEA15, PI4KA, PIGZ, PKD1, PLEKHM2, PRKCE, PTGR3, PXK, RAPGEF1, RCAN1, RGL1,
RHOBTB2, SEL1L, SIRT2, SLC1A4, SLC23A2, SLC25A12, SLC2A5, SMARCA2, SMIM13, ST3GAL5, STIM1, STOML1, SV2B, SYNE3, TACC1, TEX2, TMEM255A, TMEM268, TMEM62, TSHZ1, TTLL11, UBE2D4, WDR47, ZHX1, ZNF25,
ZNF436

Gene list: Spastic tetraplegia-thin corpus callosum-progressive postnatal microcephaly syndrome ORPHA:447997
